Gene set: H3K27me3_Fetal Lung
Species: Homo sapiens
Database: Harmonizome dataset Roadmap Epigenomics Histone Modification Site Profiles
Set type: histone modification site profile
Association: gene-histone modification site profile associations by modification of histone near gene in cell or tissue
Measurement: histone DNA-binding by ChIP-seq

Genes (640):
A1BG-AS1, ABCB4, ABCC3, ABCG2, ACP5, ACTL6B, ADAMTSL1, ADAMTSL3, ADCY3, ADCY8, ADGRB3, ADGRD1, ADIRF, ADORA2A-AS1, ADRA1D, AHCY, AHR, AJAP1, AK7, AKAIN1, ALDH1A2, ALOX15P1, ALOXE3, AMPD3, ANGPT4,
ANKLE1, ANKRD55, ANKS1B, ANO1, ANO3, ANO5, ANXA3, AQP10, AQP3, ARAP2, ARFGEF3, ARL4A, ASB2, ASCL2, ASCL4, ASRGL1, ASS1, ATP1B2, ATXN8OS, AVPR1B, B3GALT5-AS1, B3GNT7, B4GALNT3, BCL2L10, BDKRB2,
BEST2, BHMT, BIK, BMAL2, BMERB1, BMP8A, BMPER, BNIP3, BOC, BRINP3, BSND, C12orf56, C17orf67, C1orf87, C5orf52, CA13, CACNA1A, CADM2, CADM4, CAMSAP3, CAP2, CARD10, CASZ1, CBFA2T3, CBS,
CCDC170, CCDC175, CCDC60, CCDC63, CCDC85A, CCL3, CCR3, CCSER1, CD14, CD33, CD38, CD40LG, CD8B, CDH11, CDH12, CDH18, CDH7, CELF4, CEND1, CHN1, CHRD, CHRNA4, CHRNB4, CILP2, CLDN11,
CLDN4, CLDN9, CLRN1, CLRN3, CLSTN3, CNFN, CNR1, CNTN1, CNTN5, CNTNAP3B, CNTNAP4, COL11A1, COL15A1, COL24A1, COL2A1, COL6A5, COLEC12, COMMD3, COMMD3-BMI1, CPE, CPLX4, CPT1B, CPT1C, CRABP1, CRB3,
CRH, CRIP1, CRIP3, CRYGD, CTNNA2, CTNND2, CTSH, CTTNBP2, CTXN2, CYBRD1, CYP11A1, CYP19A1, CYP2E1, CYTH4, DACH1, DAGLA, DCHS1, DCLK1, DCLK2, DCUN1D2, DDIT4L, DEFB125, DGKE, DGKZ, DISP2,
DKK3, DNAH11, DNAH9, DNASE1L2, DNER, DOCK10, DOCK9, DOK1, DPP4, DPY19L2, DPY19L2P4, DPYSL3, DRD4, DSC2, DUSP5, DYNLT5, ECT2L, EDARADD, EDIL3, EDN3, EGLN1, ELAPOR1, ELL2, ELMO1, ELOVL4,
EMB, EMILIN3, EPAS1, EPCAM, EPHA6, EPN3, EPS8, ERN2, ERVMER34-1, ESX1, ESYT3, ETNPPL, F13A1, FAIM2, FAM131C, FAM162B, FAM167A, FAM171B, FAM215A, FAM217A, FBLN2, FBXO40, FCHO1, FEZF1, FGF23,
FGF4, FGFBP1, FGFR2, FHIP1A, FIGNL2, FIMP1, FLJ22184, FLJ42351, FLT3, FOLR2, FREM3, FSCN2, FST, FUT2BP, FXYD7, FZD3, FZD8, FZD9, GAB4, GABRG2, GAD2, GALNT12, GALNT17, GALP, GARIN4,
GCM2, GDF10, GFRA3, GIMAP5, GIMAP8, GIPC3, GJC3, GLB1L3, GLS2, GLT1D1, GLYATL1, GMNC, GNG11, GNG2, GNMT, GPR15, GPR174, GPR176, GRB14, GRHL2, GRID2, GRIK2, GRIP1, GSAP, HAGHL,
HAMP, HAP1, HAPLN4, HAS2-AS1, HBBP1, HCG26, HECW2, HIC1, HLA-L, HMOX1, HOPX, HOXA7, HOXC4, HOXC5, HOXC6, HRH3, HS6ST3, HSF4, HTR1E, HUNK, ICA1, ICAM1, IFNA5, IGDCC4, IGF2-AS,
IGFBP2, IGFBP3, IGFL3, IGFN1, INPP4B, ISM2, ITGA3, ITGA8, IYD, JAKMIP2, KCNAB1, KCNC3, KCNH7, KCNH8, KCNJ11, KCNJ4, KCNK6, KCNMB2, KCNN2, KHDRBS2, KIAA1217, KIF19, KIRREL3, KITLG, KL,
KLF2, KLHDC7B, KLHL14, KLK12, KLK7, KLRF1, KRTAP4-5, KRTDAP, LAMA3, LCE1C, LECT2, LGALS3, LIF, LILRB2, LINC01555, LINC01558, LINC02693, LINC03103, LINGO4, LOC100128531, LOC100130301, LOC100192426, LOC100288748, LOC145837, LOC253573,
LOC284080, LOC286189, LOC389033, LOC440896, LOC442497, LOC646862, LOC653486, LOC728739, LOX, LPAR3, LPAR4, LRIG1, LRRC14B, LRRC55, LRRC56, LTBP2, LVRN, MAB21L2, MAFB, MAGEB4, MAGI2-AS3, MAK, MAP1B, MAPRE2, MAPRE3,
MARCHF9, MARCO, MAST3, MB21D2, MC5R, MCC, MDFI, MEGF11, MFAP3L, MFSD2B, MFSD6, MGC16275, MIR125B1, MIR1264, MIR2276, MIR29B1, MIR3150A, MIR3150B, MIR377, MIR4252, MIR4276, MIR4526, MIR4632, MIR4652, MIR4683,
MIR519C, MIR596, MIR618, MIR885, MIXL1, MMP15, MMP24, MPZ, MRAP2, MRC2, MRGPRF, MRGPRG, MT3, MYB, MYCL, MYH14, MYO16, MYO1F, MYO5B, NAP1L2, NAV1, NBL1, NCR3LG1, NEIL1, NETO1,
NEXMIF, NFE2, NINJ2, NKAIN3, NKAPL, NKX1-2, NKX2-8, NLRP6, NODAL, NOL4, NOS1AP, NPB, NRIP3, NTRK2, NUP210P1, NXT2, OC90, ODF1, OLFML2A, OPRM1, OR6C2, OVGP1, OXR1, P4HA3, PACSIN1,
PALM2AKAP2, PALM3, PAMR1, PAQR5, PCDH1, PCDHAC1, PCDHAC2, PCDHB3, PCDHGA5, PCLO, PDE1C, PDE3A, PDLIM3, PDZD2, PDZRN3, PERP, PGAM2, PGBP, PGLYRP4, PGM5, PGM5P2, PHOSPHO1, PHYHIP, PHYHIPL, PI3,
PIEZO2, PIK3CD-AS1, PLA2G2D, PLA2G3, PLAAT1, PLAT, PLCXD1, PLEC, PLEKHB1, PLP2, PLPPR3, PLPPR4, PLPPR5, PLXND1, PNMT, PODN, PODXL, POPDC1, POPDC1-AS1, PPARGC1B, PPP1R2B, PRDM14, PRDM6, PRECSIT, PRG2,
PRR16, PRR5, PRR9, PRSS1, PRSS21, PRSS22, PRSS57, PSD2, PSEN2, PTCHD4, PTENP1, PTGS1, PTPRD, PTPRU, PTPRZ1, QRFPR, RARRES2, RASD1, RASD2, RASSF1, RASSF6, RGS4, RGS6, RGS7, RHBDL1,
RHBDL3, RHBG, RIMS1, RIT2, RNF144B, RNF180, RUNDC3B, RYR3, S1PR5, SACK1B, SACS, SCGB1C1, SCRN1, SCT, SEC31B, SEMA4A, SEPTIN3, SEPTIN9, SERPINB9, SFRP5, SGK1, SH2B3, SH2D1B, SH2D7, SH3GL2,
SHMT2, SIX4, SKOR1, SLC15A1, SLC16A6, SLC17A4, SLC24A2, SLC27A6, SLC2A4, SLC2A6, SLC34A2, SLC35D3, SLC35F1, SLC35G2, SLC38A3, SLC38A8, SLC52A1, SLC5A5, SLC7A4, SLCO4A1, SLIT2, SLITRK3, SMAGP, SNAI2, SNCA,
SNORD113-2, SNORD114-21, SNTG2, SNX22, SNX25, SNX31, SORCS1, SORL1, SOWAHD, SOX7, SOX8, SPACA1, SPATA3, SPECC1, SPIB, SPINK2, SPINT1, SPRY3, SPTBN4, SRD5A2, SSTR2, ST14, ST6GALNAC2, STAC, STRBP,
STYK1, SV2A, SYNM, SYT10, SYT7, TACR1, TAGAP, TBX21, TCEA3, TCL1A, TEKT1, TES, TESPA1, TEX56P, TFCP2L1, TFF3, THRB, TLL1, TMEM132D, TMEM154, TMEM163, TMEM200B, TMEM235, TMEM266, TMEM38A,
TMEM45B, TMEM54, TMPRSS12, TNFAIP2, TNFRSF11B, TNFRSF1B, TNFRSF21, TPBG, TPD52L1, TRHDE, TRIM47, TRPC6, TRPM2, TTC9, TTLL10, TTYH1, TUBB3, TUBB6, TVP23A, TWIST1, UAP1L1, UBQLN2, UPB1, USP2, UST,
VSTM1, VSX1, VTRNA2-1, VWA5B2, WFDC10A, WWC1, ZBBX, ZDHHC2, ZFAND6, ZFP42, ZNF483, ZNF683, ZNF75D, ZNF804A, ZNF804B
